Disease: juvenile-onset Parkinson's disease
Species: Saccharomyces cerevisiae S288C
Database: Alliance of Genome Resources disease annotations
Description: An early-onset Parkinson's disease that is characterized by onset of motor symptoms prior to 21 years of age.
Identifier: DOID:0060893
Synonyms: juvenile-onset Parkinson disease
Parent terms: is a early-onset Parkinson's disease
Evidence codes: IMP mutant phenotype; ISS sequence or structural similarity

Associated genes (1):
- YPK9 (putative acid anhydride hydrolase): implicated, IMP PMID:34946185; ISS based on ATP13A2 (Hsa) PMID:34946185
